autosomal dominant intellectual developmental disorder 55
Xenopus tropicalis, Alliance of Genome Resources disease annotations

An autosomal dominant intellectual developmental disorder that is characterized by onset of myoclonic seizures in the first years of life, global developmental delay, intellectual disability, speech delay and ataxic gait that has material basis in heterozygous mutation in the NUS1 gene on chromosome 6q22.

Identifier: DOID:0080227
Synonyms: autosomal dominant intellectual developmental disorder 55 with seizures; autosomal dominant mental retardation 55; autosomal dominant mental retardation 55 with seizures; INTELLECTUAL DISABILITY, AUTOSOMAL DOMINANT 55, WITH SEIZURES; MRD55
Parent terms: is a autosomal dominant intellectual developmental disorder
Evidence codes: IEA electronic annotation

Associated genes (1):
- nus1 (NUS1, dehydrodolichyl diphosphate synthase subunit): implicated via orthology, IEA based on NUS1 (Hsa), Tango14 (Dme)
